# sodium ion homeostasis

Organism: Danio rerio
Source: FishEnrichr library Phenotype GeneRIF Predicted zscore
Set type: genes predicted for the term from their co-expression with genes already linked to it

Genes (57):
acvrl1, anxa4, atp1a1a.2, atp1a1a.5, atp1b1a, bmp2a, cdkn1d, cisha, clcn2c, cldn15lb, cldne, cxcl8b.1, dio1, diras1b, enc3, epcam, erbb3a, erbb3b, foxi3a, foxq1a, foxq1b, gadd45aa, gata3, gcm2, gh1,
gpx4a, grhl1, hamp, hnf1ba, ifi30a, ifitm1, ihha, klf6a, klf9, met, myo1cb, optn, pax1b, pax9, pmaip1, pomca, ptgs2a, rbp4, rdh1, rhbg, satb2, shbg, slc12a10.2, slc12a3, slc4a2a,
slco1d1, sod1, spint1a, st3gal7, ttpa, wnt2ba, wnt9b
